Organism: Gallus gallus
Source: Gene Ontology annotations
Aspect: molecular function
Evidence codes: IBA biological aspect of ancestor; IEA electronic annotation

Genes annotated directly (2):
- CLCN3 (chloride voltage-gated channel 3): enables, IEA
- CLCN7 (chloride voltage-gated channel 7): enables, IEA; IBA

GO term: chloride:proton antiporter activity
Enables the transfer of a solute or solutes from one side of a membrane to the other according to the reaction: chloride(out) + proton(in) = chloride(in) + proton(out).
Identifier: GO:0062158
Parent terms: is a solute:inorganic anion antiporter activity; is a proton transmembrane transporter activity; is a chloride transmembrane transporter activity
